Organism: Homo sapiens
Source: Enrichr
Each entry lists genes annotated to a Gene Ontology biological process.

Regulation of Translational Termination (GO:0006449): ETF1, GSPT1, JMJD4, OGFOD1, SHFL, UPF1
Imitative Learning (GO:0098596): CNTNAP2, HTT, NRXN1, NRXN2, SHANK3, STRA6
Oxalate Transport (GO:0019532): SLC26A1, SLC26A11, SLC26A2, SLC26A5, SLC26A6, SLC26A7, SLC26A8
P Granule Organization (GO:0030719): PLD6, TDRD1, TDRD5, TDRD6, TDRD7, TDRKH
PERK-mediated Unfolded Protein Response (GO:0036499): ATF4, DDIT3, EIF2AK3, EIF2S1, NFE2L2, QRICH1, RPAP2
PML Body Organization (GO:0030578): ETS1, HABP4, HIPK2, PML, SERBP1
Pantothenate Metabolic Process (GO:0015939): AASDHPPT, PANK2, PANK4, SLC25A16, SLC25A42, VNN1, VNN2
Paracellular Transport (GO:0160184): CLDN10, CLDN15, CLDN16, CLDN17, CLDN19, CLDN2, CLDN4, CLDN8
Paracrine Signaling (GO:0038001): CD34, CGAS, FGF2, IL6, IL6R, IL6ST, PDGFB
Glycine Import Across Plasma Membrane (GO:1903804): SLC6A14, SLC6A20, SLC6A5, SLC6A7, SLC6A9
Positive Regulation of Feeding Behavior (GO:2000253): AGRP, CFAP20, INSL5, NPY, NPY1R, NR4A3, OPN3, SGIP1
Pentose Metabolic Process (GO:0019321): DCXR, FGGY, G6PD, RPIA, XYLB
Pentose-phosphate Shunt, Non-Oxidative Branch (GO:0009052): RPE, RPEL1, RPIA, SHPK, TALDO1, TKT
Peptide Antigen Assembly With MHC Class I Protein Complex (GO:0002502): B2M, CALR, HLA-A, PDIA3, TAPBP, TAPBPL
Adiponectin-activated Signaling Pathway (GO:0033211): ADIPOQ, ADIPOR1, ADIPOR2, APPL1, APPL2, CSNK2B
Vesicle Tethering to Golgi (GO:0099041): C17orf75, FAM91A1, TBC1D23, TRIP11, WDR11
Peptide Transport (GO:0015833): ABCB9, CD209, CLEC4M, DISP1, MFSD1, TAP1, TAP2
Pyrimidine-containing Compound Biosynthetic Process (GO:0072528): CDA, CTPS1, CTPS2, PRPS1, SLC4A7, UMPS
Peptidyl-lysine Acetylation (GO:0018394): BAG6, EP300, ESCO1, KAT2A, KAT2B, KAT7, SIRT1
Hindlimb Morphogenesis (GO:0035137): AFF3, OSR1, OSR2, RARG, TBX4, TFAP2B, WNT7A
Peptidyl-lysine Monomethylation (GO:0018026): CSKMT, EHMT1, KMT5A, METTL18, SETD6, SETD7, SMYD2
Peptidyl-lysine Trimethylation (GO:0018023): ANTKMT, ASPSCR1, ATPSCKMT, CSKMT, EEF2KMT, SETD2, VCP, VCPKMT
Peptidyl-proline Modification (GO:0018208): OGFOD1, P3H2, PIN1, PPIA, PPIL1
Positive Regulation of Post-Transcriptional Gene Silencing by RNA (GO:1900370): FMR1, FXR1, PUM1, PUM2, TIAL1, ZFP36
Pericardium Development (GO:0060039): BMP2, BMP5, BMP7, DLL4, NKX2-6, NOTCH1, TBX20, TBX5
Pericardium Morphogenesis (GO:0003344): BMP5, BMP7, DLL4, FLRT3, NOTCH1, TBX20
Pericentric Heterochromatin Formation (GO:0031508): CENPV, G2E3, HELLS, SIRT6, SUV39H1, SUV39H2
Peripheral Nervous System Neuron Development (GO:0048935): ETV1, ISL1, ISL2, POU4F1, RUNX1, RUNX3
Peripheral Nervous System Neuron Differentiation (GO:0048934): ETV1, ISL2, POU4F1, RUNX1, RUNX3
Peristalsis (GO:0030432): DCANP1, DRD2, GDNF, NEUROG1, TIFAB
Phagosome Acidification (GO:0090383): RAB20, RAB38, RAB39A, RAB7A, SLAMF8, SLC4A7
Pharyngeal Arch Artery Morphogenesis (GO:0061626): BMP4, BMPR1A, BMPR2, FOLR1, HES1, NOG, TGFB2
Phenylpropanoid Metabolic Process (GO:0009698): CYP2A13, CYP2A6, CYP2A7, CYP2D6, UGT1A7, UGT1A8
Phosphatidylglycerol Biosynthetic Process (GO:0006655): CDS2, CRLS1, GPAM, PGS1, PTPMT1, TAMM41
Phosphatidylinositol Acyl-Chain Remodeling (GO:0036149): AGPAT5, LCLAT1, LPGAT1, MBOAT7, PLA2G4D, PLA2G4E
Phospholipase C-activating Dopamine Receptor Signaling Pathway (GO:0060158): DRD1, DRD2, DRD3, DRD4, DRD5, GNA11, GNA14
Phospholipase C-activating Serotonin Receptor Signaling Pathway (GO:0007208): GNAQ, HTR2A, HTR2B, HTR2C, PLCB3
Phospholipase C-activating Tachykinin Receptor Signaling Pathway (GO:0007209): GNAQ, TAC1, TAC3, TACR1, TACR2, TACR3
Photoreceptor Cell Differentiation (GO:0046530): AGTPBP1, ARL3, FAM151B, NKD1, PPP2R3A, RP1, RP1L1, STAT3
Photoreceptor Cell Outer Segment Organization (GO:0035845): AHI1, CDHR1, MFSD2A, PCARE, RP1, RP1L1, TOPORS

Collection: GO Biological Process 2026
